increased susceptibility to bacterial infection induced morbidity/mortality
Mus musculus, Mouse Genome Informatics, Mammalian Phenotype annotations of single-gene genotypes

increased likelihood that an organism will display the expected moribund state caused by a bacterial invasion or from components of or toxins produced by bacteria

Identifier: MP:0009788
Synonyms: increased sensitivityy to bacterial infection induced morbidity/mortality
Parent terms: is a increased susceptibility to bacterial infection; is a increased susceptibility to infection induced morbidity/mortality

Genes whose perturbation gives this phenotype (101):
- Ace2 (angiotensin converting enzyme 2): Ace2<tm1Pngr>/Ace2<tm1Pngr> PMID:31645418; Ace2<tm1Pngr>/Y PMID:31645418
- Adamdec1 (ADAM-like, decysin 1): Adamdec1<tm1Dgen>/Adamdec1<tm1Dgen> PMID:27226416
- Adh5 (alcohol dehydrogenase 5 (class III), chi polypeptide): Adh5<tm1Stam>/Adh5<tm1Stam> PMID:14980227
- Aicda (activation-induced cytidine deaminase): Aicda<tm1Hon>/Aicda<tm1Hon> PMID:21258321; Aicda<tm2.1Hon>/Aicda<tm2.1Hon> PMID:21258321
- Aim2 (absent in melanoma 2): Aim2<tm1Ktak>/Aim2<tm1Ktak> PMID:22695634
- Ank1 (ankyrin 1, erythroid): Ank1<ity16>/Ank1<ity16> PMID:23390527; Ank1<ity16>/Ank1<+> PMID:23390527
- Apcs (amyloid P component, serum): Apcs<tm1Mpe>/Apcs<tm1Mpe> PMID:11121061
- Ash1l (ASH1 like histone lysine methyltransferase): Ash1l<Tn(pb-Act-RFP)1.AF0-180T25Zhu>/Ash1l<Tn(pb-Act-RFP)1.AF0-180T25Zhu> PMID:24012418
- AW112010 (expressed sequence AW112010): AW112010<em2Flv>/AW112010<em2Flv> PMID:30542152
- Btk (Bruton agammaglobulinemia tyrosine kinase): Btk<xid>/Btk<xid> PMID:17998386
- C3 (complement component 3): C3<tm1Crr>/C3<tm1Crr> PMID:23733878
- C4b (complement C4B): C4b<tm1Crr>/C4b<tm1Crr> PMID:8524789
- Camp (cathelicidin antimicrobial peptide): Camp<tm1Rlg>/Camp<tm1Rlg> PMID:16751768
- Cav1 (caveolin 1, caveolae protein): Cav1<tm1Mls>/Cav1<tm1Mls> PMID:16982844
- Cblif (cobalamin binding intrinsic factor): Cblif<tm1a(KOMP)Wtsi>/Cblif<tm1a(KOMP)Wtsi> PMID:27329747
- Cd1d1 (CD1d1 antigen): Cd1d1<tm1.2Aben>/Cd1d1<tm1.2Aben> PMID:21921158
- Cd209b (CD209b antigen): Cd209b<tm1Anjm>/Cd209b<tm1Anjm> PMID:15583012
- Cd274 (CD274 antigen): Cd274<tm1Lpc>/Cd274<tm1Lpc> PMID:20639491
- Cd36 (CD36 molecule): Cd36<tm1Frm>/Cd36<tm1Frm> PMID:16061696
- Cd47 (CD47 antigen (Rh-related antigen, integrin-associated signal transducer)): Cd47<tm1Fpl>/Cd47<+> PMID:8864123; Cd47<tm1Fpl>/Cd47<tm1Fpl> PMID:8864123
- Cftr (CF transmembrane conductance regulator): Cftr<tm1Unc>/Cftr<tm1Unc> PMID:15246977; Cftr<tm1Kth>/Cftr<tm1Kth> PMID:15246977; Cftr<tm2Mrc>/Cftr<tm2Mrc> PMID:15246977; 1 more
- Clec12a (C-type lectin domain family 12, member a): Clec12a<tm1Gdb>/Clec12a<tm1Gdb> PMID:26095365
- Clec4d (C-type lectin domain family 4, member d): Clec4d<tm1.1Cfg>/Clec4d<tm1.1Cfg> PMID:23709686
- Copg1 (coatomer protein complex, subunit gamma 1): Copg1<em1Geha>/Copg1<em1Geha> PMID:33529166
- Coq6 (coenzyme Q6 monooxygenase): Coq6<em1Shcm>/Coq6<em1Shcm> PMID:39496954
- Cr2 (complement receptor 2): Cr2<tm1.1Jhws>/Cr2<tm1.1Jhws> PMID:23733878
- Cx3cr1 (C-X3-C motif chemokine receptor 1): Cx3cr1<tm1Litt>/Cx3cr1<tm1Litt> PMID:15653504
- Cyrib (CYFIP related Rac1 interactor B): Cyrib<m1Ivdi>/Cyrib<m1Ivdi> PMID:31285585
- Elane (elastase, neutrophil expressed): Elane<tm1Sds>/Elane<tm1Sds> PMID:9585238
- Fbxo7 (F-box protein 7): Fbxo7<tm1a(EUCOMM)Wtsi>/Fbxo7<tm1a(EUCOMM)Wtsi> PMID:30840666
- Fcmr (Fc fragment of IgM receptor): Fcmr<tm1Mak>/Fcmr<tm1Mak> PMID:23359703
- Fcna (ficolin A): Fcna<tm1Tefu>/Fcna<tm1Tefu> PMID:23150716
- Fcnb (ficolin B): Fcnb<tm1Tefu>/Fcnb<tm1Tefu> PMID:23150716
- Fpr1 (formyl peptide receptor 1): Fpr1<tm1Gao>/Fpr1<tm1Gao> PMID:9989980
- Gbp2b (guanylate binding protein 2b): Gbp2b<tm1Tigm>/Gbp2b<tm1Tigm> PMID:21551061
- Gbp7 (guanylate binding protein 7): Gbp7<tm1Ddgd>/Gbp7<tm1Ddgd> PMID:31964735
- Gpr15 (G protein-coupled receptor 15): Gpr15<tm1.1Litt>/Gpr15<tm1.1Litt> PMID:23661644
- Gsdma (gasdermin A): Gsdma<em1Cya>/Gsdma<em1Cya> PMID:35110732
- Hamp (hepcidin antimicrobial peptide): Hamp<tm1Svl>/Hamp<tm1Svl> PMID:23390527
- Hrh1 (histamine receptor H1): Hrh1<Bphs-s>/Hrh1<Bphs-s> PMID:12142541; Hrh1<Bphs-r>/Hrh1<Bphs-s> PMID:12142541
- Ifit2 (interferon-induced protein with tetratricopeptide repeats 2): Ifit2<tm1.1Ebsb>/Ifit2<tm1.1Ebsb> PMID:24014876
- Ifnar1 (interferon (alpha and beta) receptor 1): Ifnar1<tm1Agt>/Ifnar1<tm1Agt> PMID:24014876
- Ifng (interferon gamma): Ifng<tm1Ts>/Ifng<tm1Ts> PMID:7504064; Ifng<tm1Ts>/Ifng<tm1Ts> PMID:9531602; Ifng<tm1Ts>/Ifng<tm1Ts> PMID:8245795; 1 more
- Ifngr1 (interferon gamma receptor 1): Ifngr1<tm1Agt>/Ifngr1<tm1Agt> PMID:21709234; Ifngr1<tm1.2Rds>/Ifngr1<tm1.2Rds> PMID:24048899
- Il12b (interleukin 12b): Il12b<tm1Jm>/Il12b<tm1Jm> PMID:18264109
- Il17re (interleukin 17 receptor E): Il17re<tm1Sdl>/Il17re<tm1Sdl> PMID:21993849
- Il1b (interleukin 1 beta): Il1b<tm1Lvp>/Il1b<tm1Lvp> PMID:18493980
- Il1r1 (interleukin 1 receptor, type I): Il1r1<tm1Imx>/Il1r1<tm1Imx> PMID:11994477
- Il22 (interleukin 22): Il22<tm1.1Lex>/Il22<tm1.1Lex> PMID:18264109
- Il23a (interleukin 23, alpha subunit p19): Il23a<tm1Ngh>/Il23a<tm1Ngh> PMID:18264109
- Il36g (interleukin 36G): Il36g<tm1Lex>/Il36g<tm1Lex> PMID:28176791
- Il6 (interleukin 6): Il6<tm1Kopf>/Il6<tm1Kopf> PMID:18264109
- Jak3 (Janus kinase 3): Jak3<M1Pgrs>/Jak3<M1Pgrs> PMID:22363534
- Lao1 (L-amino acid oxidase 1): Lao1<tm1Oka>/Lao1<tm1Oka> PMID:19276171
- Lif (leukemia inhibitory factor): Lif<tm1Stw>/Lif<tm1Stw> PMID:15702085
- Lta (lymphotoxin A): Lta<tm1.1Sned>/Lta<tm1.1Sned> PMID:16705172; Lta/Tnf<tm1Eug>/Lta/Tnf<tm1Eug> PMID:9834074
- Ltb (lymphotoxin B): Ltb<tm1Kpf>/Ltb<tm1Kpf> PMID:20226692
- Mapkapk2 (MAP kinase-activated protein kinase 2): Mapkapk2<tm1Mgl>/Mapkapk2<tm1Mgl> PMID:11971016
- Marchf2 (membrane associated ring-CH-type finger 2): Marchf2<em1Cnu>/Marchf2<em1Cnu> PMID:32935379
- Mir146 (microRNA 146): Mir146<tm1.1Bal>/Mir146<tm1.1Bal> PMID:21555486; Mir146<tm2.1Bal>/Mir146<tm2.1Bal> PMID:21555486
- Morrbid (myeloid RNA regulator of BCL2L11 induced cell death): Morrbid<em1Flv>/Morrbid<em1Flv> PMID:27525555
- Msr1 (macrophage scavenger receptor 1): Msr1<tm1Csk>/Msr1<tm1Csk> PMID:9069289
- Muc5b (mucin 5, subtype B, tracheobronchial): Muc5b<tm1.2Evns>/Muc5b<tm1.2Evns> PMID:24317696
- Ncoa3 (nuclear receptor coactivator 3): Ncoa3<tm1Jxu>/Ncoa3<tm1Jxu> PMID:17349961
- Nfkb1 (nuclear factor of kappa light polypeptide gene enhancer in B cells 1, p105): Nfkb1<tm1Bal>/Nfkb1<tm1Bal> PMID:7834752
- Nfkbia (nuclear factor of kappa light polypeptide gene enhancer in B cells inhibitor, alpha): Nfkbia<tm1.1Pjc>/Nfkbia<tm1.1Pjc> PMID:20696914
- Nlrc4 (NLR family, CARD domain containing 4): Nlrc4<em1Vnce>/Nlrc4<em1Vnce> PMID:32342103
- Nod2 (nucleotide-binding oligomerization domain containing 2): Nod2<tm1Flv>/Nod2<tm1Flv> PMID:19139201
- Nos3 (nitric oxide synthase 3, endothelial cell): Nos3<tm1Plh>/Nos3<tm1Plh> PMID:11706934
- Pglyrp1 (peptidoglycan recognition protein 1): Pglyrp1<tm1Rdz>/Pglyrp1<tm1Rdz> PMID:12649138
- Pias1 (protein inhibitor of activated STAT 1): Pias1<tm1Kes>/Pias1<tm1Kes> PMID:15311277
- Pilra (paired immunoglobin-like type 2 receptor alpha): Pilra<tm1Osb>/Pilra<tm1Osb> PMID:23142774
- Pklr (pyruvate kinase liver and red blood cell): Pklr<slc>/Pklr<slc> PMID:17998386
- Psmb10 (proteasome (prosome, macropain) subunit, beta type 10): Psmb10<Tub6>/Psmb10<+> PMID:29654304
- Rhbdf2 (rhomboid 5 homolog 2): Rhbdf2<tm1Mak>/Rhbdf2<tm1Mak> PMID:22246778
- Rorc (RAR-related orphan receptor gamma): Rorc<tm1Litt>/Rorc<tm1Litt> PMID:20226692
- Serpinb1a (serine (or cysteine) peptidase inhibitor, clade B, member 1a): Serpinb1a<tm1.1Cben>/Serpinb1a<tm1.1Cben> PMID:17664292
- Slamf6 (SLAM family member 6): Slamf6<tm1Dhow>/Slamf6<tm1Dhow> PMID:15879084
- Slc29a3 (solute carrier family 29 (nucleoside transporters), member 3): Slc29a3<tm1Lex>/Slc29a3<tm1Lex> PMID:22174130
- Slfn2 (schlafen 2): Slfn2<m1Btlr>/Slfn2<m1Btlr> PMID:20190759
- Snx8 (sorting nexin 8): Snx8<tm1Hbsh>/Snx8<tm1Hbsh> PMID:29180417
- Sp140 (Sp140 nuclear body protein): Sp140<em1Vnce>/Sp140<em1Vnce> PMID:34151776
- Stat1 (signal transducer and activator of transcription 1): Stat1<tm2.1Uvin>/Stat1<tm2.1Uvin> PMID:24413774
- Stat4 (signal transducer and activator of transcription 4): Stat4<tm1Gru>/Stat4<tm1Gru> PMID:20693420; Stat4<ity14>/Stat4<tm1Gru> PMID:24285835; Stat4<ity14>/Stat4<ity14> PMID:24285835
- Stk38 (serine/threonine kinase 38): Stk38<tm1Xen>/Stk38<tm1Xen> PMID:25981615
- Tbk1 (TANK-binding kinase 1): Tbk1<tm1.1Lex>/Tbk1<tm1.1Lex> PMID:20651301
- Tfeb (transcription factor EB): Tfeb<em1Xinli>/Tfeb<em1Xinli> PMID:35662396
- Tfpi2 (tissue factor pathway inhibitor 2): Tfpi2<tm1Dgen>/Tfpi2<tm1Dgen> PMID:30254643
- Tlr2 (toll-like receptor 2): Tlr2<tm1Kir>/Tlr2<tm1Kir> PMID:19139201
- Tmem268 (transmembrane protein 268): Tmem268<em1Cheyy>/Tmem268<em1Cheyy> PMID:38730209
- Tnf (tumor necrosis factor): Lta/Tnf<tm1Eug>/Lta/Tnf<tm1Eug> PMID:9834074
- Tnfrsf1a (tumor necrosis factor receptor superfamily, member 1a): Tnfrsf1a<tm1Mak>/Tnfrsf1a<tm1Mak> PMID:18641654; Tnfrsf1a<tm1Imx>/Tnfrsf1a<tm1Imx> PMID:23676465; Tnfrsf1a<tm1Blt>/Tnfrsf1a<tm1Blt> PMID:23676465
- Trim38 (tripartite motif-containing 38): Trim38<tm1(KOMP)Vlcg>/Trim38<tm1(KOMP)Vlcg> PMID:26392463
- Trim41 (tripartite motif-containing 41): Trim41<tm1Caox>/Trim41<tm1Caox> PMID:33640899
- Trim8 (tripartite motif-containing 8): Trim8<tm1Hbsh>/Trim8<tm1Hbsh> PMID:28747347
- Trpm2 (transient receptor potential cation channel, subfamily M, member 2): Trpm2<tm1.1Alp>/Trpm2<tm1.1Alp> PMID:21709234
- Trpv2 (transient receptor potential cation channel, subfamily V, member 2): Trpv2<tm1Mijc>/Trpv2<tm1Mijc> PMID:20118928
- U90926 (cDNA sequence U90926): U90926<em1Dnkv>/U90926<em1Dnkv> PMID:36705532
- Usp18 (ubiquitin specific peptidase 18): Usp18<ity9>/Usp18<ity9> PMID:20693420; Usp18<ity9>/Usp18<tm1Dez> PMID:20693420
- Yod1 (YOD1 deubiquitinase): Yod1<em1Smoc>/Yod1<em1Smoc> PMID:38789414
- Zfp292 (zinc finger protein 292): Zfp292<em1Zfa>/Zfp292<em1Zfa> PMID:28319097
